telomere maintenance via recombination
Arabidopsis thaliana, Gene Ontology annotations

Any recombinational process that contributes to the maintenance of proper telomeric length.

Identifier: GO:0000722
Parent terms: is a telomere maintenance; is a mitotic recombination
Aspect: biological process
Evidence codes: IBA biological aspect of ancestor

Genes annotated directly (2):
- XRCC3 (homolog of X-ray repair cross complementing 3 (XRCC3)): involved in, IBA
- RAD50 (DNA repair-recombination protein (RAD50)): involved in, IBA
